Organism: Macaca mulatta
Source: Gene Ontology annotations
Aspect: biological process
Evidence codes: IEA electronic annotation

Genes annotated directly (1):
- SLIT2 (slit guidance ligand 2): involved in, IEA

Further genes annotated to more specific terms (64):
- ADAMTS12 (ADAM metallopeptidase with thrombospondin type 1 motif 12)
- AGT (angiotensinogen)
- AGTR2 (angiotensin II receptor type 2)
- ANGPT1 (angiopoietin 1)
- ATP2B4 (ATPase plasma membrane Ca2+ transporting 4)
- BAMBI (BMP and activin membrane bound inhibitor)
- CER1 (cerberus 1, DAN family BMP antagonist)
- CHRD (chordin)
- CHRDL1 (chordin like 1)
- CHRDL2 (chordin like 2)
- CREB3L1 (cAMP responsive element binding protein 3 like 1)
- CXCL13 (C-X-C motif chemokine ligand 13)
- DAB2IP (DAB2 interacting protein)
- DLX1 (distal-less homeobox 1)
- EMILIN1 (elastin microfibril interfacer 1)
- EPN2 (epsin 2)
- FBN1 (fibrillin 1)
- GDF3 (growth differentiation factor 3)
- GPC1 (glypican 1)
- GPR155 (G protein-coupled receptor 155)
- GREM1 (gremlin 1, DAN family BMP antagonist)
- GREM2 (gremlin 2, DAN family BMP antagonist)
- HGS (hepatocyte growth factor-regulated tyrosine kinase substrate)
- HIPK2 (homeodomain interacting protein kinase 2)
- HRG (histidine rich glycoprotein)
- HTRA3 (HtrA serine peptidase 3)
- IL4 (interleukin 4)
- LEMD3 (LEM domain containing 3)
- LRP2 (LDL receptor related protein 2)
- MMRN2 (multimerin 2)
- NBL1 (NBL1, DAN family BMP antagonist)
- NEDD4 (NEDD4 E3 ubiquitin protein ligase)
- NOG (noggin)
- NOTCH1 (notch receptor 1)
- NR2F2 (nuclear receptor subfamily 2 group F member 2)
- PIK3CB (phosphatidylinositol-4,5-bisphosphate 3-kinase catalytic subunit beta)
- PTPN1 (protein tyrosine phosphatase non-receptor type 1)
- SEMA6A (semaphorin 6A)
- SHISA2 (shisa family member 2)
- SKI (SKI proto-oncogene)
- SKIL (SKI like proto-oncogene)
- SKOR1 (SKI family transcriptional corepressor 1)
- SKOR2 (SKI family transcriptional corepressor 2)
- SMAD6 (SMAD family member 6)
- SMAD7 (SMAD family member 7)
- SMURF1 (SMAD specific E3 ubiquitin protein ligase 1)
- SMURF2 (SMAD specific E3 ubiquitin protein ligase 2)
- SORL1 (sortilin related receptor 1)
- SOST (sclerostin)
- SOSTDC1 (sclerostin domain containing 1)
- SPART (spartin)
- SPRY1 (sprouty RTK signaling antagonist 1)
- SPRY2 (sprouty RTK signaling antagonist 2)
- SPRY3 (sprouty RTK signaling antagonist 3)
- SPRY4 (sprouty RTK signaling antagonist 4)
- SULF1 (sulfatase 1)
- SULF2 (sulfatase 2)
- THBS1 (thrombospondin 1)
- TMEM53 (transmembrane protein 53)
- TNFAIP6 (TNF alpha induced protein 6)
- TRIM33 (tripartite motif containing 33)
- VWC2 (von Willebrand factor C domain containing 2)
- VWC2L (von Willebrand factor C domain containing 2 like)
- WNT1 (Wnt family member 1)

GO term: negative regulation of cellular response to growth factor stimulus
Any process that decreases the rate, frequency, or extent of a change in state or activity of a cell (in terms of movement, secretion, enzyme production, gene expression, etc.) as a result of a growth factor stimulus.
Identifier: GO:0090288
Parent terms: is a negative regulation of response to stimulus; is a regulation of cellular response to growth factor stimulus
Regulates: negatively regulates cellular response to growth factor stimulus
Child terms with annotated genes: negative regulation of BMP signaling pathway (36); negative regulation of vascular endothelial growth factor receptor signaling pathway (7); negative regulation of fibroblast growth factor receptor signaling pathway (10); negative regulation of neurotrophin TRK receptor signaling pathway (2); negative regulation of cellular response to vascular endothelial growth factor stimulus (10); negative regulation of cellular response to transforming growth factor beta stimulus (2); negative regulation of cell chemotaxis to fibroblast growth factor (1); negative regulation of cellular response to hepatocyte growth factor stimulus (1)
